Organism: Homo sapiens
Source: KEA3, PhosphoNetworks.rawKSI library
Content: substrates found on protein microarrays (PhosphoNetworks)

Substrates (116):
- POP7 (POP7 ribonuclease P/MRP subunit)
- GPBP1L1 (GC-rich promoter binding protein 1 like 1)
- ZBTB18 (zinc finger and BTB domain containing 18)
- PHAX (phosphorylated adaptor for RNA export)
- ZSCAN20 (zinc finger and SCAN domain containing 20)
- PRDM1 (PR/SET domain 1)
- CHEK2 (checkpoint kinase 2)
- SMAD4 (SMAD family member 4)
- FGR (FGR proto-oncogene, Src family tyrosine kinase)
- RET (ret proto-oncogene)
- MAGEA12 (MAGE family member A12)
- MDM4 (MDM4 regulator of p53)
- CLK2 (CDC like kinase 2)
- RYBP (RING1 and YY1 binding protein)
- CRY1 (cryptochrome circadian regulator 1)
- MBNL3 (muscleblind like splicing regulator 3)
- NRIP3 (nuclear receptor interacting protein 3)
- TFDP1 (transcription factor Dp-1)
- HPCA (hippocalcin)
- LUZP1 (leucine zipper protein 1)
- MXD1 (MAX dimerization protein 1)
- MAGEB6 (MAGE family member B6)
- UHMK1 (U2AF homology motif kinase 1)
- NOC2L (NOC2 like nucleolar associated transcriptional repressor)
- MAP4K5 (mitogen-activated protein kinase kinase kinase kinase 5)
- LIG1 (DNA ligase 1)
- BFAR (bifunctional apoptosis regulator)
- ZDHHC11 (zDHHC palmitoyltransferase 11)
- AGFG2 (ArfGAP with FG repeats 2)
- NANOS1 (nanos C2HC-type zinc finger 1)
- ARHGAP20 (Rho GTPase activating protein 20)
- RPS6KA2 (ribosomal protein S6 kinase A2)
- CTTN (cortactin)
- PRKACB (protein kinase cAMP-activated catalytic subunit beta)
- TSC22D4 (TSC22 domain family member 4)
- SMUG1 (single-strand-selective monofunctional uracil-DNA glycosylase 1)
- NCBP2 (nuclear cap binding protein subunit 2)
- E2F7 (E2F transcription factor 7)
- MT-CO1 (mitochondrially encoded cytochrome c oxidase I)
- DDX39A (DExD-box helicase 39A)
- NELFA (negative elongation factor complex member A)
- EXOSC7 (exosome component 7)
- MYRF (myelin regulatory factor)
- FOXP4 (forkhead box P4)
- TSNAX (translin associated factor X)
- PBX2 (PBX homeobox 2)
- RFC5 (replication factor C subunit 5)
- KLHL25 (kelch like family member 25)
- ZNF410 (zinc finger protein 410)
- PRKD2 (protein kinase D2)
- ZNF655 (zinc finger protein 655)
- CSNK1G2 (casein kinase 1 gamma 2)
- ZNF606 (zinc finger protein 606)
- SSBP3 (single stranded DNA binding protein 3)
- FOXN3 (forkhead box N3)
- ANKRD1 (ankyrin repeat domain 1)
- PMS2P3 (PMS1 homolog 2, mismatch repair system component pseudogene 3)
- CCDC25 (coiled-coil domain containing 25)
- FAM110D (family with sequence similarity 110 member D)
- ANKS1A (ankyrin repeat and sterile alpha motif domain containing 1A)
- MAPK1 (mitogen-activated protein kinase 1)
- MAPK8 (mitogen-activated protein kinase 8)
- BMX (BMX non-receptor tyrosine kinase)
- RIPK3 (receptor interacting serine/threonine kinase 3)
- SHC3 (SHC adaptor protein 3)
- TDP2 (tyrosyl-DNA phosphodiesterase 2)
- OLIG3 (oligodendrocyte transcription factor 3)
- CSTF2T (cleavage stimulation factor subunit 2 tau variant)
- NUP107 (nucleoporin 107)
- ETS1 (ETS proto-oncogene 1, transcription factor)
- PPP2R1B (protein phosphatase 2 scaffold subunit Abeta)
- PDS5A (PDS5 cohesin associated factor A)
- ZNF25 (zinc finger protein 25)
- MDFI (MyoD family inhibitor)
- NFATC4 (nuclear factor of activated T cells 4)
- ATF6 (activating transcription factor 6)
- CLK1 (CDC like kinase 1)
- CSRP3 (cysteine and glycine rich protein 3)
- GADD45A (growth arrest and DNA damage inducible alpha)
- SSBP4 (single stranded DNA binding protein 4)
- SFMBT1 (Scm like with four mbt domains 1)
- ZYX (zyxin)
- ZBED1 (zinc finger BED-type containing 1)
- FAM193B (family with sequence similarity 193 member B)
- SOX10 (SRY-box transcription factor 10)
- UBE2K (ubiquitin conjugating enzyme E2 K)
- TREX1 (three prime repair exonuclease 1)
- CAND1 (cullin associated and neddylation dissociated 1)
- TAF6 (TATA-box binding protein associated factor 6)
- MAPK7 (mitogen-activated protein kinase 7)
- EIF4A2 (eukaryotic translation initiation factor 4A2)
- HMGN3 (high mobility group nucleosomal binding domain 3)
- EIF2AK2 (eukaryotic translation initiation factor 2 alpha kinase 2)
- ABI2 (abl interactor 2)
- VAMP3 (vesicle associated membrane protein 3)
- ERCC6L (ERCC excision repair 6 like DNA helicase)
- ZHX1 (zinc fingers and homeoboxes 1)
- MIS18BP1 (MIS18 binding protein 1)
- EIF4H (eukaryotic translation initiation factor 4H)
- ASAP3 (ArfGAP with SH3 domain, ankyrin repeat and PH domain 3)
- SUFU (SUFU negative regulator of hedgehog signaling)
- RNASEH2C (ribonuclease H2 subunit C)
- MLX (MAX dimerization protein MLX)
- NUCLEOLIN (nucleolin multifunctional protein)
- EP400 (E1A binding protein p400)
- NCAPG (non-SMC condensin I complex subunit G)
- EZH1 (enhancer of zeste 1 polycomb repressive complex 2 subunit)
- RBM17 (RNA binding motif protein 17)
- BCL3 (BCL3 transcription coactivator)
- ZNF692 (zinc finger protein 692)
- PRKCD (protein kinase C delta)
- ZCCHC8 (zinc finger CCHC-type containing 8)
- SARS1 (seryl-tRNA synthetase 1)
- POLR2J2 (RNA polymerase II subunit J2)
- HIRIP3 (HIRA interacting protein 3)
- PRKACA (protein kinase cAMP-activated catalytic subunit alpha)

Kinase: ACVR1B (activin A receptor type 1B)
